Organism: Homo sapiens
Source: Gene Ontology annotations
Aspect: biological process
Evidence codes: IDA direct assay

Genes annotated directly (2):
- ROBO1 (roundabout guidance receptor 1): involved in, IDA PMID:15207848
- SLIT2 (slit guidance ligand 2): involved in, IDA PMID:15207848

GO term: chemorepulsion involved in postnatal olfactory bulb interneuron migration
The creation and reception of signals that repel olfactory bulb interneurons from the subventricular zone as a component process in tangential migration.
Identifier: GO:0021836
Synonyms: negative chemotaxis involved in postnatal olfactory bulb interneuron migration
Parent terms: is a negative chemotaxis; part of postnatal olfactory bulb interneuron migration
